Organism: Bos taurus
Source: Gene Ontology annotations
Aspect: biological process
Evidence codes: IBA biological aspect of ancestor; IEA electronic annotation

Genes annotated directly (3):
- G3X6P7: involved in, IBA
- PPP4R3A (protein phosphatase 4 regulatory subunit 3A): involved in, IBA
- PPP4R3B (protein phosphatase 4 regulatory subunit 3B): involved in, IBA; IEA

Genes annotated directly: involved in, IEA (4):
- DEK (DEK proto-oncogene)
- PML (PML nuclear body scaffold)
- PPP4C (protein phosphatase 4 catalytic subunit)
- PPP4R2 (protein phosphatase 4 regulatory subunit 2)

Further genes annotated to more specific terms (79):
- RNF169 (ring finger protein 169)
- ERCC6 (ERCC excision repair 6, chromatin remodeling factor)
- FBH1 (F-box DNA helicase 1)
- HELQ (helicase, POLQ like)
- AUNIP (aurora kinase A and ninein interacting protein)
- POT1 (protection of telomeres 1)
- SLF1 (SMC5-SMC6 complex localization factor 1)
- PARPBP (PARP1 binding protein)
- PLK1 (polo like kinase 1)
- HDGFL2 (HDGF like 2)
- TWIST1 (twist family bHLH transcription factor 1)
- PNKP (polynucleotide kinase 3'-phosphatase)
- FIGNL1 (fidgetin like 1)
- RTEL1 (regulator of telomere elongation helicase 1)
- MAD2L2 (mitotic arrest deficient 2 like 2)
- WDR48 (WD repeat domain 48)
- MRNIP (MRN complex interacting protein)
- ZNF365 (zinc finger protein 365)
- RUVBL2 (RuvB like AAA ATPase 2)
- POLQ (DNA polymerase theta)
- FIRRM (FIGNL1 interacting regulator of recombination and mitosis)
- FOXM1 (forkhead box M1)
- HSF1 (heat shock transcription factor 1)
- ACTR2 (actin related protein 2)
- SIRT6 (sirtuin 6)
- CSNK2A1 (casein kinase 2 alpha 1)
- WRAP53 (WD repeat containing antisense to TP53)
- TP53BP1 (tumor protein p53 binding protein 1)
- NUDT16L1 (nudix hydrolase 16 like 1)
- SKP2 (S-phase kinase associated protein 2)
- TERF2IP (TERF2 interacting protein)
- NBN (nibrin)
- PARP1 (poly(ADP-ribose) polymerase 1)
- RNF126 (ring finger protein 126)
- SIRT1 (sirtuin 1)
- SHLD1 (shieldin complex subunit 1)
- RUVBL1 (RuvB like AAA ATPase 1)
- C1QBP (complement C1q binding protein)
- MAGEF1 (MAGE family member F1)
- RNF8 (ring finger protein 8)
- OOEP (oocyte expressed protein)
- ACTB (actin beta)
- CGAS (cyclic GMP-AMP synthase)
- KMT5C (lysine methyltransferase 5C)
- PIAS4 (protein inhibitor of activated STAT 4)
- KLHL15 (kelch like family member 15)
- SHLD3 (shieldin complex subunit 3)
- RADX (RPA1 related single stranded DNA binding protein, X-linked)
- MRGBP (MRG domain binding protein)
- TIMELESS (timeless circadian regulator)
- WAS (WASP actin nucleation promoting factor)
- CHEK1 (checkpoint kinase 1)
- VPS72 (vacuolar protein sorting 72 homolog)
- TEX15 (testis expressed 15, meiosis and synapsis associated)
- FUS (FUS RNA binding protein)
- HMGA2 (high mobility group AT-hook 2)
- SPIRE2 (spire type actin nucleation factor 2)
- SETD2 (SET domain containing 2, histone lysine methyltransferase)
- RAD51 (RAD51 recombinase)
- RAD50
- ACTL6A (actin like 6A)
- SLF2 (SMC5-SMC6 complex localization factor 2)
- KAT5 (lysine acetyltransferase 5)
- MBTD1 (mbt domain containing 1)
- RIF1 (replication timing regulatory factor 1)
- DYRK1A (dual specificity tyrosine phosphorylation regulated kinase 1A)
- CREBBP (CREB binding protein)
- YEATS4 (YEATS domain containing 4)
- SPIRE1 (spire type actin nucleation factor 1)
- HELB (DNA helicase B)
- RAD51AP1 (RAD51 associated protein 1)
- ZCWPW1 (zinc finger CW-type and PWWP domain containing 1)
- CYREN (cell cycle regulator of NHEJ)
- AGER (advanced glycosylation end-product specific receptor)
- UBQLN4 (ubiquilin 4)
- KMT5B (lysine methyltransferase 5B)
- ING3 (inhibitor of growth family member 3)
- ABL1 (ABL proto-oncogene 1, non-receptor tyrosine kinase)
- UCHL3 (ubiquitin C-terminal hydrolase L3)

GO term: regulation of double-strand break repair
Any process that modulates the frequency, rate or extent of double-strand break repair.
Identifier: GO:2000779
Parent terms: is a regulation of DNA repair
Regulates: regulates double-strand break repair
Child terms with annotated genes: regulation of double-strand break repair via homologous recombination (59); negative regulation of double-strand break repair (28); positive regulation of double-strand break repair (48); regulation of double-strand break repair via nonhomologous end joining (15)
